Organism: Homo sapiens
Source: Orphanet rare diseases and associated genes

Associated genes (1):
- PROS1 (protein S): disease-causing germline mutation(s), PMID:17849042 PMID:19466456

Disease: Severe hereditary thrombophilia due to congenital protein S deficiency
An inherited coagulation disorder characterized by recurrent venous thrombosis symptoms due to reduced synthesis and/or activity levels of protein S.
Identifier: ORPHA:743
Parent terms: is a Rare hereditary thrombophilia
